Organism: Caenorhabditis elegans
Source: WormBase anatomy annotations

Genes expressed here (1):
- adt-2 (A disintegrin and metalloproteinase with thrombospondin motifs adt-2;Peptidase M12B domain-containing protein): WBPaper00038069 | enriched, WBPaper00065841

Genes expressed here: enriched, WBPaper00061340 (290):
glam-5, F35D2.3, ugt-50, egl-26, Y110A2AL.4, nhr-35, W04A8.4, zig-8, spr-1, clp-10, W08A12.3, Y37A1A.4, Y43F4A.1, C07A9.5, egl-18, D1046.16, F48C5.2, tol-1, Y65A5A.1, F59B2.8, C05B5.4, prkl-1, K08E5.5, sox-2, T04G9.4,
cdh-1, gtnt-51, F23F1.4, nsy-4, myrf-1, C02F12.8, T23F11.4, nhr-154, dhs-27, ifbp-1, F07C6.4, nssp-35, mdss-1, C32B5.18, Y41D4A.3, fbxb-7, inx-5, C07A9.13, C01G10.15, Y51A2A.16, bed-3, cutl-29, mab-20, B0353.1, hlh-16,
F53A10.2, T04F8.9, fbxc-40, Y11D7A.3, Y38H6A.5, T19A6.1, R11G1.2, F56C4.1, F15B9.11, F32D1.3, fhod-1, cpg-20, C01G10.4, ztf-29, spig-17, dre-1, elt-6, C14H10.2, shn-1, F57F5.3, crb-1, nhr-221, zmp-5, cutl-16, par-3,
let-413, atn-1, fbxb-2, srx-76, nrf-6, ZC443.4, rig-4, gln-6, kup-1, C11H1.7, W03G11.4, lpr-3, F48G7.4, tth-1, dpy-10, memo-1, cutl-21, igcm-3, scly-1, mec-8, T23B3.2, cutl-28, C13G3.1, C32B5.6, K12G11.6,
M01H9.5, F59F5.7, lin-26, Y40A1A.3, nrfl-1, txbp-3, clec-266, cutl-24, col-98, F56C11.5, blmp-1, meg-4, hrg-1, clc-5, cyk-1, dep-1, F58H1.5, F13A2.10, nlg-1, gpx-3, mua-3, inx-13, sym-2, aff-1, clc-8,
egl-1, C47F8.1, fbxb-56, fkh-6, ceh-30, hmr-1, unc-129, lgl-1, F36A2.10, hhat-2, kel-8, bah-1, R05G6.10, vav-1, hot-6, ten-1, lit-1, Y52B11A.12, dis-3, gpx-5, col-150, R03H10.2, cyp-43A1, ceh-31, magu-2,
ras-1, F21G4.1, T01D3.3, C07G1.15, pac-1, R07D5.2, R09A8.5, lron-11, Y52B11A.20, F53A2.1, T10B10.8, F49C5.12, kvs-2, F21D5.9, mex-3, exc-7, hil-7, cpn-1, par-1, magi-1, unc-39, ncx-3, ndg-4, C48B4.13, ptr-22,
C46H3.2, aqp-2, B0228.1, F34H10.3, Y71A12B.15, R11G1.7, bam-2, coh-1, ZK856.7, cdh-3, ced-6, nhr-25, Y105E8A.1, C24H10.3, gcy-22, nape-2, C17G1.5, ZC449.5, T07A5.1, C05D9.4, T09B9.1, uig-1, set-20, C06E7.4, srlf-31,
ptr-9, B0395.3, hst-3.1, chtl-1, ceh-43, cyp-33A1, skat-1, acl-11, nhr-23, wrk-1, K02E10.6, C29F7.3, idpp-15, T02E1.8, ver-3, inx-12, pros-1, egl-38, lpr-6, ZK512.1, Y105C5A.1268, cepr-104.2, ethe-1, lin-42, igcm-1,
lat-1, R05D3.9, C29E4.15, T03D8.6, dlg-1, cutl-3, C33D9.6, set-15, msa-1, fah-1, C14A4.13, gfi-2, C33D9.13, hbl-1, cutl-9, vab-3, clc-2, F21A3.3, hmbx-1, lir-1, mes-1, magu-3, Y51A2D.21, ugt-59, clc-7,
ral-1, peb-1, ntl-2.2, F49F1.7, gly-6, vab-1, T02G5.14, phlp-2, lin-33, Y50D7A.10, fbxo-11.2, chdp-1, gadr-5, cal-5, sax-3, flp-15, skpo-3, aat-3, F13E9.11, ceh-8, pdi-2, C54D10.10, fbxb-101, mls-2, F52C9.5,
spi-1, dap-1, cutl-20, ptr-15, C09F12.2, C34C12.6, mab-31, skr-21, nhr-11, B0198.3, Y22D7AL.6, zig-10, R12C12.5, lim-7, spp-24

Genes expressed here: enriched, WBPaper00061340; WBPaper00065841 (8):
aqp-6, cutl-23, ddo-3, F59E11.7, fkb-7, slt-1, sssh-1, Y50E8A.1

Genes expressed here: enriched, WBPaper00065841 (191):
lon-1 C04F12.16 K05F1.10 Y73B6BL.44 H04M03.12 Y105C5A.8 C54D10.9 ptr-3 C07A9.12 pals-38 F53B3.5 ttm-1 linc-37 twk-1 idpc-1 grl-14 swip-10 M7.12 F53F4.2 best-22 M60.4 clec-139 ncx-1 F55H12.2 col-113
sas-5 del-6 T20F5.4 nhr-147 F17H10.2 tyr-2 spig-16 anr-29 pana-1 brp-1 C39E9.8 Y48G1BR.1 irld-6 gst-30 pugs-2 C34F11.8 col-42 twk-5 K10D3.6 F32A5.4 fbxa-43 F25B5.3 Y59E9AL.4 nhr-135 W05B10.4
gmap-1 hir-1 mct-6 rhy-1 glct-6 F54E4.4 ugt-37 T10H9.8 nhr-93 fasn-1 ptr-11 R05H11.2 F58E6.13 F36H1.12 cutl-14 T08B1.4 ugt-11 F55H12.4 gpa-12 cnc-11 W01A8.6 C25E10.12 arrd-10 ZC412.10 pqn-35
D2030.12 T05H4.4 twk-11 npr-26 tag-290 sqrd-1 pqn-37 cpg-23 snf-12 rips-1 cyp-33E1 C05D11.5 cyp-13A12 cnc-10 F13H10.1 F35C11.6 K08B4.7 C16D9.9 alh-3 C11H1.9 nlp-48 Y105E8B.10 F59B10.5 gmap-3 bus-10
C37A5.6 T05B4.13 F20A1.6 mpst-3 C01A2.2 deg-3 gmap-2 nas-4 F56H9.6 cubn-1 spe-4 linc-100 best-21 F10D7.11 cyp-36A1 lron-9 T26C5.4 Y57G11C.31 gst-12 Y37D8A.3 F59E11.5 T06A4.3 pot-3 ZC434.9 C30G12.4
ZC443.1 kin-15 gst-19 C30F12.5 F44A2.3 glam-2 dhs-15 acp-6 ceh-32 ptr-8 axl-1 abcx-1 T10C6.7 zipt-2.2 glb-1 pugs-11 srlf-1 lips-10 F45E4.5 hpo-34 dgtr-1 Y105E8B.9 F28H7.8 pugs-5 phg-1
W06A11.1 R08E5.1 lin-1 srbc-67 T09F5.12 K03B8.8 linc-84 ZC250.4 H12D21.10 glam-4 dpf-1 col-89 F41D9.2 cest-24 cyp-42A1 ceh-27 lgc-27 lfe-2 cysl-2 K01A2.5 fbxb-74 sta-2 lgc-45 srt-25 vem-1
pept-2 F54C1.1 ugt-12 T23E7.6 ptr-14 H14N18.4 lact-7 ZK669.3 C09G9.5 fbxb-75 F58A3.3 T01D1.3 fat-6 far-7 F35E12.4 col-186

Further genes annotated to more specific terms (159):
aagr-4, abch-1, abu-12, abu-13, acn-1, acs-3, agmo-1, atf-2, atf-8, B0393.5, B0403.5, bus-24, C01B10.11, C06G1.1, C07E3.10, C08G9.2, C11H1.5, C15F1.2, C16B8.2, C18D11.1, C26B9.3, C35A11.2, C36B7.5, C49H3.16, C52G5.2,
che-14, col-105, col-109, col-111, col-14, col-154, col-173, col-174, col-177, col-33, col-34, col-48, col-61, col-68, col-69, col-97, cpg-22, cpn-2, cuti-1, cutl-17, cutl-4, cutl-8, daf-6, dbd-14, dbd-15,
dbd-5, dbd-7, dbd-8, dbd-9, dex-1, dhs-16, dhs-5, dpy-13, dpy-31, dyf-4, eat-20, elf-1, F01D5.6, F10D11.6, F18E9.4, F32D8.7, F33A8.7, F33D4.6, F36H1.11, F39D8.3, F44E2.4, F46G11.2, F56B3.2, F56D3.1, F57G12.2,
fshr-1, grd-12, grd-16, grh-1, grl-12, grl-18, H03E18.1, H10E21.4, hhat-1, hpo-36, jud-4, K02G10.15, K03H9.3, let-4, let-653, lgc-21, lipl-6, lips-3, lips-7, lips-9, lon-8, lpr-1, lpr-4, lpr-5, ltd-1,
M03E7.2, M03F4.6, mab-7, mam-5, mam-8, mboa-1, mlt-8, mlt-9, mltn-13, nas-13, nas-7, noah-2, oac-46, paqr-3, ptr-1, ptr-10, ptr-16, ptr-17, ptr-18, ptr-2, ptr-4, pugs-4, qua-1, R02E4.3, R05G9R.1,
R07E5.4, R08A2.5, R102.11, ram-5, sem-2, spp-13, sqt-3, sru-27, suro-1, T06D8.10, T13C2.2, T16G1.2, T17H7.7, T19A5.3, T19B10.2, tkr-1, txdc-12.1, unc-53, W02F12.8, W09G12.10, wrt-6, Y105E8A.13, Y18H1A.9, Y32G9B.1, Y45F10D.14,
Y46G5A.29, Y48G8AL.12, Y48G8AL.16, Y53F4B.27, Y54F10AM.6, Y71G12B.25, ZK154.1, ZK84.1, ztf-6

Structure: PDE socket cell
post-deirid socket cell.
Identifier: WBbt:0008421
Parent terms: is a socket cell
Child terms with annotated genes: PDEsoR (7); PDEsoL (205)
